GO term: retina layer formation
Species: Gallus gallus
Database: Gene Ontology annotations
Description: The process in which the vertebrate retina is organized into three laminae: the outer nuclear layer (ONL), which contains photoreceptor nuclei; the inner nuclear layer (INL), which contains amacrine, bipolar and horizontal cells; and the retinal ganglion cell (RGC) layer. Between the inner and outer nuclear layers, the outer plexiform layer (OPL) contains connections between the photoreceptors and bipolar and horizontal cells. The inner plexiform layer (IPL) is positioned between the INL and the ganglion cell layer and contains the dendrites of RGCs and processes of bipolar and amacrine cells. Spanning all layers of the retina are the radially oriented Mueller glia.
Identifier: GO:0010842
Synonyms: retinal lamination; retinal layer formation
Parent terms: is a anatomical structure formation involved in morphogenesis; part of neural retina development; part of retina morphogenesis in camera-type eye
Aspect: biological process
Evidence codes: IDA direct assay; IEA electronic annotation; IMP mutant phenotype; ISS sequence or structural similarity

Genes annotated directly (8):
- SDK1 (sidekick cell adhesion molecule 1): involved in, IDA PMID:12230981; IDA PMID:18216854; IEA
- SDK2 (sidekick cell adhesion molecule 2): involved in, IDA PMID:12230981; IDA PMID:18216854; IEA
- DSCAML1 (DS cell adhesion molecule like 1): involved in, IDA PMID:18216854; IEA
- LHX1 (LIM homeobox 1): involved in, IEA; ISS
- DSCAM (DS cell adhesion molecule): involved in, IDA PMID:18216854; IEA
- ACHE (acetylcholinesterase (Cartwright blood group)): involved in, IMP PMID:10741458
- TSPAN12 (tetraspanin 12): involved in, ISS
- WNT2B (Wnt family member 2B): involved in, IDA PMID:12921742

Genes annotated directly: involved in, IEA (4):
FOXN4, HIPK2, MEGF11, PTF1A
